mmu-miR-544-5p
Mus musculus, DIANA-TarBase v9

Targets supported by HITS-CLIP (2):
Afdn, Khsrp
